Ing4 (inhibitor of growth family, member 4)
Mus musculus, RegNetwork

Targets (3):
- Prkar1b (protein kinase, cAMP dependent regulatory, type I beta)
- Prkar1a (protein kinase, cAMP dependent regulatory, type I, alpha)
- Rarb (retinoic acid receptor, beta)
